autosomal recessive limb-girdle muscular dystrophy type 2M
Homo sapiens, Alliance of Genome Resources disease annotations

An autosomal recessive limb-girdle muscular dystrophy that has material basis in homozygous or compound heterozygous mutation in the gene encoding fukutin (FKTN) on chromosome 9q31.

Identifier: DOID:0110296
Synonyms: autosomal recessive limb-girdle muscular dystrophy 13; LGMD2M; LGMDR13; limb-girdle muscular dystrophy-dystroglycanopathy, type C4; limb-girdle muscular dystrophy type 2M; MDDGC4
Parent terms: is a autosomal recessive limb-girdle muscular dystrophy
Evidence codes: IAGP association of genotype and phenotype

Associated genes (1):
- FKTN (fukutin): implicated, IAGP
